tricellular tight junction assembly
Drosophila melanogaster, Gene Ontology annotations

The aggregation, arrangement and bonding together of a set of components to form a tricellular tight junction.

Identifier: GO:1904274
Synonyms: tricellular tight junction formation
Parent terms: is a tight junction assembly
Aspect: biological process
Evidence codes: IMP mutant phenotype

Genes annotated directly (2):
- M6 (M6): involved in, IMP PMID:32857972
- bark (bark beetle): involved in, IMP PMID:25982676; IMP PMID:32857972
